# AUP1

Organism: Homo sapiens
Source: miEAA, NPInter precursor

microRNAs (3):
hsa-mir-122, hsa-mir-320a, hsa-mir-6838
